Kinase: PDGFRB (platelet derived growth factor receptor beta)
Species: Homo sapiens
Database: KEA3, Cheng.KSIN library
Content: kinase-substrate interactions compiled by Cheng and colleagues

Substrates (9):
- ABL2 (ABL proto-oncogene 2, non-receptor tyrosine kinase)
- FYN (FYN proto-oncogene, Src family tyrosine kinase)
- MTA1 (metastasis associated 1)
- MUC1 (mucin 1, cell surface associated)
- PDGFRA (platelet derived growth factor receptor alpha)
- PTK2 (protein tyrosine kinase 2)
- PTPN11 (protein tyrosine phosphatase non-receptor type 11)
- SRC (SRC proto-oncogene, non-receptor tyrosine kinase)
- THOC5 (THO complex subunit 5)
